Organism: Mus musculus
Source: DIANA-TarBase v9

Targets supported by HITS-CLIP (11):
Brd4 Fchsd2 Fosl2 Lin7c Mepce Nmd3 Nol9 Rab33b Rpl8 Stk24 Zfx

microRNA: mmu-miR-6942-5p
